# regulation of bundle of His cell action potential

Organism: Sus scrofa
Source: Gene Ontology annotations
Aspect: biological process
Evidence codes: IEA electronic annotation

Any process that modulates the frequency, rate or extent of action potential creation, propagation or termination in a cardiac muscle cell of the bundle of His. This typically occurs via modulation of the activity or expression of voltage-gated ion channels.

Genes annotated directly (2):
- GJA5 (gap junction protein alpha 5): involved in, IEA
- RANGRF (RAN guanine nucleotide release factor): involved in, IEA

Identifier: GO:0098905
Synonyms: regulation of bundle of His cardiac muscle cell action potential
Parent terms: is a regulation of cardiac muscle cell action potential
Regulates: regulates bundle of His cell action potential
